# PMC11020452__F4

Organism: Homo sapiens
Source: Harmonizome dataset PFOCR Pathway Figure Associations 2024
Set type: pathway
Association: protein-pathway associations extracted from figures in published literature
Measurement: association by literature curation

Regulatory mechanism of tsRNAs in cancers (Pathway Figure Optical Character Recognition, )

Genes (12):
APC, CACNA1D, CTNNB1, EEF1A1, FOXK1, JAG2, MDM2, PDK1, PTEN, TF, TSC1, TSC2

Study: PMC11020452
Link: https://pfocr.wikipathways.org/figures/PMC11020452__F4.html
